Cardiac shunt/ heart septal defect
Homo sapiens, Enrichr library PheWeb 2019

Set type: genes mapped to variants associated with a trait
Resource: http://pheweb.sph.umich.edu/

Genes (19):
AC011897.1, DLGAP2, FMC1-LUC7L2, GMNN, HLA-C, KLF6, LDB2, LUC7L2, MYO1D, MYO1E, NDUFA12, PRKG1, PTPA, RAB23, RPP21, RRM1, RSRC1, SAMD5, ZNF217
